# Progressive supranuclear palsy

Organism: Homo sapiens
Source: Enrichr library Rare Diseases GeneRIF ARCHS4 Predictions
Set type: genes associated with a disease
Resource: https://www.ncbi.nlm.nih.gov/gene/about-generif

Genes (200):
ABCA2, ABR, ACAP3, ADAM11, ADD1, ADGRB2, ADORA1, AGAP2, AGAP3, AK5, APLP1, APP, ARF3, ARHGAP35, ARHGEF11, ARHGEF25, ARL8A, ASPNAT, ATN1, ATP1A3, ATP2B2, ATRN, ATXN7L3, B3GAT1, BCL2L2,
BRSK1, CA11, CADM3, CADM4, CALM3, CAMK2A, CAMKK2, CAMTA2, CD81, CDC42BPB, CEND1, CHMP4B, CHN1, CLIP2, CLIP3, CLPTM1, CLSTN3, CNTNAP1, CPLX1, CPLX2, CTIF, DAB2IP, DCTN1, DIRAS1, DKK3,
DLG4, DNAJB2, DNAJC5, DNAJC6, DNM1, DYNLL2, EPB41L1, EPB41L3, FAIM2, FAM131B, FAM163B, FAM168A, FAM168B, FBXL16, FGF1, GABARAPL1, GABBR1, GABRD, GAS7, GDI1, GIT1, GNAO1, GNB1, GPRC5B, GRIN1,
GRINA, HCN2, HPCAL4, IDS, IGSF8, IQSEC1, IQSEC2, ITPK1, KCNA2, KCNC3, KCNF1, KCNH3, KCNJ4, KCNJ9, KCNQ2, KCNS1, KCTD2, KIAA0513, KIF1A, KIF5A, KLC2, LAMP1, LGI3, LMTK1, LMTK3,
LRP1, LYNX1, MAP1A, MAP3K10, MAP4, MAPK8IP1, MAPK8IP2, MAPK8IP3, MAPRE3, MBP, MEGF8, MINK1, MPRIP, MRAS, MTSS2, MTURN, NACC2, NCDN, NCS1, NDFIP1, NDRG2, NDRG4, NDST1, NFE2L1, NGEF,
NPTXR, NRXN2, NUCB1, PACSIN1, PAQR6, PCDHGC5, PDXK, PDZD4, PHYHIP, PI4KA, PIP5K1C, PKD1, PLEKHB1, PLEKHM2, PNMA8B, PNPLA6, PPP1R9B, PPP2R2C, PPP2R5B, PPP3R1, PRKACA, PRKAR1B, PRNP, PSAP, PSD,
PTGDS, RAB3A, RAB5B, RAB6B, RALGDS, RAP1GAP, RIMS3, RP5-1187M17.10, RPH3A, RUSC2, SBF1, SCAMP5, SEPTIN4, SEPTIN5, SIRPA, SLC12A5, SLC17A7, SLC22A17, SLC25A23, SLC6A17, SLC8A2, SNAP25, SNCB, SNPH, SORT1,
SPRYD3, SPTAN1, SPTBN4, STX1B, STXBP1, SYN1, SYN2, SYP, TAOK2, TEF, THRA, TMEM151B, TMEM63B, TOLLIP, TOM1L2, TPPP, TUBB4A, VAMP2, VSNL1, WBP2, YWHAG, YWHAH, ZC3H7B, ZCCHC24, ZER1
